Organism: Homo sapiens
Source: Enrichr library Rummagene transcription factors
Set type: gene sets mined from supplementary tables of open-access papers
Resource: https://rummagene.com/

Genes (11):
- ESCO2 (establishment of sister chromatid cohesion N-acetyltransferase 2)
- GMNN (geminin DNA replication inhibitor)
- GTSE1 (G2 and S-phase expressed 1)
- HJURP (Holliday junction recognition protein)
- HMMR (hyaluronan mediated motility receptor)
- KIF11 (kinesin family member 11)
- KIF20B (kinesin family member 20B)
- KIF23 (kinesin family member 23)
- KIF4A (kinesin family member 4A)
- KIF4B (kinesin family member 4B)
- SACK1D (scaffolding CK1 anchoring protein D)

Gene set: PMC8994282-40360 2022 561 MOESM1 ESM.docx-0-E2F1 E2F1
Study: PMC8994282
